# endoderm development (GO:0007492)

Organism: Caenorhabditis elegans
Source: WormEnrichr library GO Biological Process GeneRIF Predicted zscore
Set type: genes predicted for the term from their co-expression with genes already linked to it

Genes (200):
aakg-5, acl-9, agt-2, air-1, anat-1, arl-8, arle-14, atg-18, bath-41, blos-1, blos-4, blos-9, C01G6.4, C04B4.2, C05C10.5, C06H2.7, C09G9.1, C09H10.5, C14C11.7, C27C12.3, C33A11.2, C33F10.4, C48B4.9, C49C3.6, C50E3.5,
C55A6.1, C56A3.4, ccz-1, cdc-42, cebp-2, ced-4, cfim-1, chtl-1, cki-2, cks-1, clec-88, cpna-3, cpsf-4, cutc-1, cyb-2.1, cyb-2.2, cyk-7, daf-18, dhfr-1, dmd-9, drap-1, dvc-1, ekl-5, F07H5.10, F08F3.6,
F11A10.5, F11G11.5, F14H3.5, F18A1.7, F26A1.1, F26F4.5, F26G5.1, F30A10.3, F31B9.3, F32D1.7, F35C11.5, F41G3.6, F48A11.4, F48C1.5, F54D10.5, F58B3.6, F58E6.6, fath-1, fbxa-215, fem-3, fsn-1, gex-5, gld-3, gna-2, gras-1,
gtf-2H2C, haps-1, hil-4, hil-5, his-74, hop-1, hxk-1, ing-3, inx-22, K03B4.2, K04F10.3, K07A1.17, let-70, let-92, lmtr-3, M01E5.3, M01E5.4, mbk-2, meg-1, meg-2, mei-1, mel-26, mex-5, mex-6, mif-3,
mina-1, mom-2, mrg-1, mvb-12, nfyc-1, nhr-12, nhr-20, nmat-2, num-1, nxt-1, nyn-2, oma-2, ooc-3, osta-3, pak-2, pas-6, pdp-1, pfn-1, pgm-3, pho-5, picc-1, pie-1, pigc-1, plin-1, pos-1,
pph-4.2, pqn-51, praf-3, prel-1, prom-1, prx-14, psf-3, puf-6, puf-7, pzf-1, R12C12.6, rmd-1, rnf-5, rnh-1.2, rnp-1, rpn-7, rpt-1, sam-4, samp-1, sao-1, sel-11, sip-1, skr-17, slrp-1, spn-4,
sqv-7, srdf-3, sup-17, T01C3.2, T09B9.1, T12G3.6, T13F2.2, T28D9.4, tag-321, tbc-20, tbp-1, tbx-36, tdpt-1, trcs-1, trcs-2, ubc-9, ubxn-4, ucp-4, usip-1, W02D3.4, W02D7.5, W02D9.2, W02F12.4, W05F2.3, W06D11.3,
wdr-4, Y106G6H.8, Y110A2AR.1, Y11D7A.7, Y37E11AM.2, Y39B6A.13, Y48G1A.2, Y50D4C.6, Y52E8A.2, Y53C10A.6, Y55F3AM.5, Y56A3A.22, Y57G11C.33, Y61A9LA.1, Y73B6BL.23, Y73E7A.6, Y75D11A.3, ZC308.4, ZC53.1, zer-1, zif-1, zipt-11, ZK616.5, ztf-8, zyg-11
